RpoH iModulon
Escherichia coli K-12 MG1655, iModulonDB, dataset precise1k

Regulator: RpoH
Function: Global heat shock response during log-phase; response to high temperature and/or misfolded proteins
Category: Uncharacterized
Overlap with the known regulon: precision 83%, recall 24%
Method: independent component analysis of an RNA expression compendium
Expression variance explained: 0.40%

Member genes:
- dnaK (b0014): chaperone protein DnaK [Post-translational modification, protein turnover,and chaperones]
- dnaJ (b0015): chaperone protein DnaJ [Post-translational modification, protein turnover,and chaperones]
- insL-1 (b0016): IS186/IS421 transposase [Replication, recombination and repair]
- lon (b0439): Lon protease [Post-translational modification, protein turnover,and chaperones]
- htpG (b0473): chaperone protein HtpG [Post-translational modification, protein turnover,and chaperones]
- cnoX (b0492): chaperedoxin [Post-translational modification, protein turnover,and chaperones]
- insL-2 (b0582): IS186/IS421 transposase [Replication, recombination and repair]
- ybeD (b0631): DUF493 domain-containing protein YbeD [Function unknown]
- ybeY (b0659): endoribonuclease YbeY [Translation, ribosomal structure and biogenesis]
- ybeZ (b0660): PhoH-like protein [Signal transduction mechanisms]
- hspQ (b0966): heat shock protein, hemimethylated DNA-binding protein [Function unknown]
- bssS (b1060): regulator of biofilm formation [Function unknown]
- mfd (b1114): transcription-repair coupling factor [Replication, recombination and repair]
- ycjX (b1321): DUF463 domain-containing protein YcjX [Function unknown]
- ycjF (b1322): conserved inner membrane protein YcjF [Function unknown]
- ldhA (b1380): D-lactate dehydrogenase [Energy production and conversion]
- gapA (b1779): glyceraldehyde-3-phosphate dehydrogenase A [Nucleotide transport and metabolism]
- yeaD (b1780): putative aldose 1-epimerase YeaD [Carbohydrate transport and metabolism]
- insL-3 (b2394): putative IS186/IS421 transposase [Replication, recombination and repair]
- clpB (b2592): ClpB chaperone [Post-translational modification, protein turnover,and chaperones]
- grpE (b2614): nucleotide exchange factor GrpE [Post-translational modification, protein turnover,and chaperones]
- rlmE (b3179): 23S rRNA 2'-O-ribose U2552 methyltransferase [Translation, ribosomal structure and biogenesis]
- zntR (b3292): DNA-binding transcriptional activator ZntR [Transcription]
- yhdN (b3293): conserved protein YhdN [Function unknown]
- tusB (b3343): sulfurtransferase complex subunit TusB [Translation, ribosomal structure and biogenesis]
- yrfG (b3399): purine nucleotidase [Function unknown]
- hslR (b3400): heat shock protein Hsp15 [Translation, ribosomal structure and biogenesis]
- hslO (b3401): molecular chaperone Hsp33 [Post-translational modification, protein turnover,and chaperones]
- rsmJ (b3497): 16S rRNA m(2)G1516 methyltransferase [Translation, ribosomal structure and biogenesis]
- prlC (b3498): oligopeptidase A [Amino acid transport and metabolism]
- mutM (b3635): DNA-formamidopyrimidine glycosylase [Replication, recombination and repair]
- ibpB (b3686): small heat shock protein IbpB [Post-translational modification, protein turnover,and chaperones]
- ibpA (b3687): small heat shock protein IbpA [Post-translational modification, protein turnover,and chaperones]
- hslU (b3931): ATPase component of the HslVU protease [Post-translational modification, protein turnover,and chaperones]
- hslV (b3932): peptidase component of the HslVU protease [Post-translational modification, protein turnover,and chaperones]
- malE (b4034): maltose ABC transporter periplasmic binding protein [Inorganic ion transport and metabolism]
- soxR (b4063): DNA-binding transcriptional dual regulator SoxR [Transcription]
- fxsA (b4140): protein FxsA [Function unknown]
- groS (b4142): cochaperonin GroES [Post-translational modification, protein turnover,and chaperones]
- groL (b4143): chaperonin GroEL [Post-translational modification, protein turnover,and chaperones]
- miaA (b4171): tRNA dimethylallyltransferase [Translation, ribosomal structure and biogenesis]
